gingival fibromatosis 5
Danio rerio, Alliance of Genome Resources disease annotations

A gingival fibromatosis that is characterized by slowly progressive fibrous enlargement of the keratinized gingival tissues and that has material basis in heterozygous mutation in the REST gene on chromosome 4q12.

Identifier: DOID:0080280
Synonyms: GGF5; GINGF5; hereditary gingival fibromatosis 5; HGF5
Parent terms: is a autosomal dominant disease; is a gingival fibromatosis
Evidence codes: IEA electronic annotation

Associated genes (1):
- rest (RE1-silencing transcription factor): implicated via orthology, IEA based on REST (Hsa)
